doxepin
Homo sapiens, DrugCentral

Targets (27):
- ADRA1A (adrenoceptor alpha 1A): pKi 7.629; gpcr
- ADRA1D (adrenoceptor alpha 1D): pKi 7.367; gpcr
- ADRA2A (adrenoceptor alpha 2A): pKi 6.3; gpcr
- ADRA2B (adrenoceptor alpha 2B): pIC50 7.21; gpcr
- ADRA2C (adrenoceptor alpha 2C): pIC50 7; gpcr
- CHRM1 (cholinergic receptor muscarinic 1): pKi 7.42; gpcr
- CHRM2 (cholinergic receptor muscarinic 2): pKi 6.796; gpcr
- CHRM3 (cholinergic receptor muscarinic 3): pKi 7.284; gpcr
- CHRM4 (cholinergic receptor muscarinic 4): pKi 7.086; gpcr
- CHRM5 (cholinergic receptor muscarinic 5): pKi 7.125; gpcr
- DRD1 (dopamine receptor D1): pEC50 6.5; gpcr
- DRD2 (dopamine receptor D2): pEC50 6.5; gpcr
- DRD3 (dopamine receptor D3): pKi 6.325; gpcr
- HRH1 (histamine receptor H1): antagonist; mechanism of action; pKi 9.75; gpcr
- HRH2 (histamine receptor H2): pKi 5.736; gpcr
- HRH4 (histamine receptor H4): pEC50 6.79; gpcr
- HTR1A (5-hydroxytryptamine receptor 1A): pKi 6.538; gpcr
- HTR2A (5-hydroxytryptamine receptor 2A): pEC50 7.45; gpcr
- HTR2B (5-hydroxytryptamine receptor 2B): pEC50 7.2; gpcr
- HTR2C (5-hydroxytryptamine receptor 2C): pEC50 7; gpcr
- HTR6 (5-hydroxytryptamine receptor 6): pKi 6.98; gpcr
- HTR7 (5-hydroxytryptamine receptor 7): gpcr
- SIGMAR1 (sigma receptor chaperone 1): pKi 6.577; membrane receptor
- SLC22A1 (solute carrier family 22 member 1): pIC50 4.95; transporter
- SLC22A2 (solute carrier family 22 member 2): pIC50 4.886; transporter
- SLC6A2 (solute carrier family 6 member 2): inhibitor; mechanism of action; pKd 7.53; transporter
- SLC6A4 (solute carrier family 6 member 4): inhibitor; pKd 7.17; transporter
